# symbiont cell surface

Organism: Canis lupus familiaris
Source: Gene Ontology annotations
Aspect: cellular component
Evidence codes: IEA electronic annotation

The cell surface of a secondary, endosymbiont organism with which the first organism is interacting. The symbiont is defined as the smaller of the organisms involved in a symbiotic interaction.

Genes annotated directly: is active in, IEA (6):
C1QA, CFB, C2, GBP1, C1QC, C1S

Identifier: GO:0106139
Synonyms: endosymbiont cell surface
Parent terms: is a other organism part
